# CUGAACU

Organism: Mus musculus
Source: miEAA, miRBase Seed family mature

microRNAs (1):
- mmu-miR-345-3p
